microRNA set: EFHD1
Species: Homo sapiens
Database: miEAA, miRTarBase mature

microRNAs (1):
hsa-miR-193b-3p
